# rno-miR-382

Organism: Rattus norvegicus
Source: miRecords validated targets

Validated targets (5):
- Cntn4 (contactin 4): PMID 18258830
- Septin3: PMID 18258830
- Tagln (transgelin): PMID 18258830
- Vim (vimentin): PMID 18258830
- Capn8 (calpain 8): PMID 18258830
